# PMC3339861 F4

Organism: Homo sapiens
Source: Enrichr library PFOCR Pathways 2023
Set type: genes read from a pathway figure of a published paper
Resource: https://pfocr.wikipathways.org/

Genes (10):
HSD17B12, ELOVL3, ELOVL1, TECR, EGF, FASN, ELOVL6, OLAH, ELOVL7, ELOVL4

Study: PMC3339861
